Organism: Drosophila melanogaster
Source: FlyEnrichr library GO Biological Process 2018
Set type: genes annotated to a Gene Ontology biological process

Genes (57):
Abi, ACC, alphaCOP, Ankle2, arm, Arp2, Arp3, Arpc1, Arpc2, Arpc4, Arpc5, betaCOP, CadN2, capt, CenB1A, CG13196, CG15020, CG17111, CG9175, chic, CkIalpha, cpa, cpb, cv-c, Cyfip,
ds, Dso1, dy, eys, fry, ft, garz, Hem, hry, IKKepsilon, m, mbc, Mob2, Mtl, qsm, Rac1, Rac2, RhoBTB, RhoU, Sar1, SCAR, scrib, Sec24CD, shg, Shroom,
Slh, Slik, SREBP, ssh, Syx5, tsr, Yif1

Gene list: cell morphogenesis (GO:0000902)
